Crocus sativus: curated Gene Ontology annotations
Source: UniProt-GOA
Evidence codes: IDA direct assay; ISS sequence or structural similarity

actin monomer binding (molecular function, GO:0003785)
- Q5EF31 (Profilin): enables, ISS

protein homotetramerization (biological process, GO:0051289)
- Q5EF31: involved in, IDA PMID:18791282

cytoskeleton (cellular component, GO:0005856)
- Q5EF31: located in, ISS

extracellular region (cellular component, GO:0005576)
- Q29W25 (Pollen allergen Cro s 1): located in, IDA PMID:26989701
